# NKTR

Organism: Homo sapiens
Source: miEAA, miRTarBase mature

microRNAs (15):
hsa-miR-548t-3p, hsa-miR-548ac, hsa-miR-548z, hsa-miR-2681-5p, hsa-miR-548d-3p, hsa-miR-21-5p, hsa-miR-497-3p, hsa-miR-548aa, hsa-miR-548ap-3p, hsa-miR-603, hsa-miR-335-5p, hsa-miR-548bb-3p, hsa-miR-548h-3p, hsa-miR-4704-5p, hsa-miR-8485
